Gene group: M20 metalloexopeptidases (M20P)
Species: Drosophila melanogaster
Database: FlyBase gene groups
Identifier: FBgg0001426
Parent terms: subgroup of Metallopeptidases (MPEPT); subgroup of Peptidase family m20 (M20)

Members (1):
- Cndp2 (Cytosolic non-specific dipeptidase 2)
